# Acro-Osteolysis

Organism: Rattus norvegicus
Source: Rat Genome Database disease ontology annotations
Evidence codes: ISO sequence orthology

A condition with congenital and acquired forms causing recurrent ulcers in the fingers and toes. The congenital form exhibits autosomal dominant inheritance; the acquired form is found in workers who handle VINYL CHLORIDE. When acro-osteolysis is accompanied by generalized OSTEOPOROSIS and skull deformations, it is called HAJDU-CHENEY SYNDROME.

Genes annotated directly (3):
- Ctsk (cathepsin K): ISO from ClinVar PMID:10074491
- Smad4 (SMAD family member 4): ISO PMID:15990641
- Zmpste24 (zinc metallopeptidase STE24): ISO from CTD PMID:12913070

Further genes annotated to more specific terms (8):
- Lmna (lamin A/C)
- Ctsc (cathepsin C)
- Pdgfrb (platelet derived growth factor receptor beta)
- Ddr2 (discoidin domain receptor tyrosine kinase 2)
- Phgdh (phosphoglycerate dehydrogenase)
- Tbx15 (T-box transcription factor 15)
- Mmp9 (matrix metallopeptidase 9)
- Notch2 (notch receptor 2)

Identifier: DOID:9001402
Synonyms: acroosteolysis; acro-osteolysis syndrome; acroosteolysis syndrome
Parent terms: is a bone development disease; is a Osteolysis
Child terms with annotated genes: mandibuloacral dysplasia type A lipodystrophy (2); Hajdu-Cheney syndrome (3); Warburg-Cinotti Syndrome (1); Acroosteolysis Dominant Type (1); Keratosis Palmoplantaris with Periodontopathia and Onychogryposis (1); Penttinen-Aula Syndrome (1)
